# bird fancier's lung

Organism: Caenorhabditis elegans
Source: Alliance of Genome Resources disease annotations
Evidence codes: IEA electronic annotation

An extrinsic allergic alveolitis which is caused by inhalation of antigens from avian excreta. The disease has symptom abrupt onset of dyspnea, has symptom cough, has symptom malaise, and has symptom fever, after exposure to antigen.

Associated genes (2):
- Y46B2A.3 (Fibrinogen C-terminal domain-containing protein): marker via orthology, IEA based on MUC1 (Hsa)
- cnp-2 (Calcineurin-interacting protein 2): marker via orthology, IEA based on MUC1 (Hsa)

Identifier: DOID:13891
Synonyms: avian hypersensitivity pneumonitides; Avian Hypersensitivity Pneumonitis; bird breeder's lung; Bird Fancier's Lungs; Bird Fancier Lung; Bird Fanciers Lung
Parent terms: is a extrinsic allergic alveolitis; is a Occupational Diseases
